# C5orf46

Organism: Homo sapiens
Source: miEAA, miRTarBase mature

microRNAs (14):
hsa-miR-147a, hsa-miR-3123, hsa-miR-3911, hsa-miR-3919, hsa-miR-421, hsa-miR-4289, hsa-miR-4520-2-3p, hsa-miR-4520-3p, hsa-miR-4528, hsa-miR-4709-5p, hsa-miR-548e-5p, hsa-miR-616-3p, hsa-miR-644a, hsa-miR-6818-5p
